Organism: Homo sapiens
Source: DSigDB
Evidence: PubChem bioassay activity

Targets (3):
- CBX1 (chromobox 1): Potency 50.1187 uM
- EHMT2 (euchromatic histone lysine methyltransferase 2): Potency 22.3872 uM
- VDR (vitamin D receptor): Potency 25.1189 uM

Compound: cystamine
